# response to amino acid starvation (GO:1990928)

Organism: Drosophila melanogaster
Source: FlyEnrichr library GO Biological Process GeneRIF
Set type: genes linked to the term through PubMed papers that mention both

Genes (14):
192347 Akt AMPKalpha Buffy foxo Gcn2 Mitf NaCP60E PPP1R15 Sirt1 Sirt4 mTor usp Wdr24
